Set: AGE-RAGE signaling pathway in diabetic complications
Species: Drosophila melanogaster
Database: FlyEnrichr library KEGG 2019
Set type: genes taking part in a curated pathway

Genes (31):
- Akt (Akt kinase)
- babo (baboon)
- bsk (basket)
- Cdc42 (Cell division cycle 42)
- Cdk4 (Cyclin-dependent kinase 4)
- Col4a1 (Collagen type IV alpha 1)
- hop (hopscotch)
- inaC (inactivation no afterpotential C)
- Jra (Jun-related antigen)
- Med (Medea)
- Mtl (Mig-2-like)
- norpA (no receptor potential A)
- p38a (p38a MAP kinase)
- p38b (p38b MAP kinase)
- p38c (p38c MAP kinase)
- Pi3K21B (Pi3K21B)
- Pi3K92E (Phosphatidylinositol 3-kinase 92E)
- Pkc53E (Protein C kinase 53E)
- Pkc98E (Protein C kinase 98E)
- Pkcdelta (Protein kinase C delta)
- Plc21C (Phospholipase C at 21C)
- Rac1 (Rac1)
- Rac2 (Rac2)
- Ras85D (Ras oncogene at 85D)
- Rel (Relish)
- RhoL (Rho-like)
- rl (rolled)
- sl (small wing)
- Smox (Smad on X)
- Stat92E (Signal-transducer and activator of transcription protein at 92E)
- vkg (viking)
